Set: T3M10
Species: Homo sapiens
Database: Harmonizome dataset CCLE Cell Line Gene Mutation Profiles
Description: A immortal human cell line cell that has the characteristics: Lung large cell carcinoma producing CSF. Cell growth is slow. (Cell Line Ontology, CLO_0050071)
Set type: cell line
Association: gene-cell line associations by mutation of gene in cell line
Measurement: gene mutation by hybrid capture sequencing

Genes (110):
- NPM1 (nucleophosmin 1)
- ETV1 (ETS variant transcription factor 1)
- VEGFC (vascular endothelial growth factor C)
- ADCK1 (aarF domain containing kinase 1)
- TP53 (tumor protein p53)
- RAD51 (RAD51 recombinase)
- MAML3 (mastermind like transcriptional coactivator 3)
- GRIN2B (glutamate ionotropic receptor NMDA type subunit 2B)
- AKAP12 (A-kinase anchoring protein 12)
- BIRC3 (baculoviral IAP repeat containing 3)
- PIM3 (Pim-3 proto-oncogene, serine/threonine kinase)
- ESR2 (estrogen receptor 2)
- ARHGEF7 (Rho guanine nucleotide exchange factor 7)
- SCD5 (stearoyl-CoA desaturase 5)
- SMG1 (SMG1 nonsense mediated mRNA decay associated PI3K related kinase)
- ADAMTS2 (ADAM metallopeptidase with thrombospondin type 1 motif 2)
- STAT5A (signal transducer and activator of transcription 5A)
- ADAM28 (ADAM metallopeptidase domain 28)
- CACNB2 (calcium voltage-gated channel auxiliary subunit beta 2)
- EGF (epidermal growth factor)
- RB1 (RB transcriptional corepressor 1)
- DCLK3 (doublecortin like kinase 3)
- RICTOR (RPTOR independent companion of MTOR complex 2)
- FN1 (fibronectin 1)
- TMEM200A (transmembrane protein 200A)
- ROR2 (ROR family WNT receptor 2)
- NOTCH3 (notch receptor 3)
- MAP3K14 (mitogen-activated protein kinase kinase kinase 14)
- PER1 (period circadian regulator 1)
- NR1H2 (nuclear receptor subfamily 1 group H member 2)
- GRIA3 (glutamate ionotropic receptor AMPA type subunit 3)
- LRP1B (LDL receptor related protein 1B)
- PCM1 (pericentriolar material 1)
- TEX14 (testis expressed 14, intercellular bridge forming factor)
- MAPK14 (mitogen-activated protein kinase 14)
- FLI1 (Fli-1 proto-oncogene, ETS transcription factor)
- PSKH1 (protein serine kinase H1)
- GHR (growth hormone receptor)
- DGKB (diacylglycerol kinase beta)
- KLK7 (kallikrein related peptidase 7)
- AAK1 (AP2 associated kinase 1)
- HIF1A (hypoxia inducible factor 1 subunit alpha)
- TENM1 (teneurin transmembrane protein 1)
- GOLGA5 (golgin A5)
- TTBK1 (tau tubulin kinase 1)
- BCL6 (BCL6 transcription repressor)
- FLT4 (fms related receptor tyrosine kinase 4)
- GUCY2C (guanylate cyclase 2C)
- NFIA (nuclear factor I A)
- STK32B (serine/threonine kinase 32B)
- ALPK1 (alpha kinase 1)
- KAT6A (lysine acetyltransferase 6A)
- MAST4 (microtubule associated serine/threonine kinase family member 4)
- MLKL (mixed lineage kinase domain like pseudokinase)
- MYLK (myosin light chain kinase)
- CDK11B (cyclin dependent kinase 11B)
- MECOM (MDS1 and EVI1 complex locus)
- BUB1 (BUB1 mitotic checkpoint serine/threonine kinase)
- TTN (titin)
- BCR (BCR activator of RhoGEF and GTPase)
- ERLIN2 (ER lipid raft associated 2)
- MYO3A (myosin IIIA)
- PAXIP1 (PAX interacting protein 1)
- CIC (capicua transcriptional repressor)
- EPHB6 (EPH receptor B6)
- TLK1 (tousled like kinase 1)
- TAOK3 (TAO kinase 3)
- RELA (RELA proto-oncogene, NF-kB subunit)
- PTPRD (protein tyrosine phosphatase receptor type D)
- ADAMTS19 (ADAM metallopeptidase with thrombospondin type 1 motif 19)
- MGA (MAX dimerization protein MGA)
- CSMD3 (CUB and Sushi multiple domains 3)
- NUP98 (nucleoporin 98 and 96 precursor)
- STK31 (serine/threonine kinase 31)
- MAP2K1 (mitogen-activated protein kinase kinase 1)
- TNNI3K (TNNI3 interacting kinase)
- CEP43 (centrosomal protein 43)
- HNF1A (HNF1 homeobox A)
- ITPR2 (inositol 1,4,5-trisphosphate receptor type 2)
- TMEM123 (transmembrane protein 123)
- KRAS (KRas proto-oncogene, GTPase)
- WRN (WRN RecQ like helicase)
- ERN2 (endoplasmic reticulum to nucleus signaling 2)
- CHRNA5 (cholinergic receptor nicotinic alpha 5 subunit)
- STK17B (serine/threonine kinase 17b)
- TP53BP1 (tumor protein p53 binding protein 1)
- TRPS1 (transcriptional repressor GATA binding 1)
- PAX3 (paired box 3)
- MAP3K1 (mitogen-activated protein kinase kinase kinase 1)
- ROBO2 (roundabout guidance receptor 2)
- RPTOR (regulatory associated protein of MTOR complex 1)
- UBR5 (ubiquitin protein ligase E3 component n-recognin 5)
- ITGB1 (integrin subunit beta 1)
- PAX5 (paired box 5)
- RECQL4 (RecQ like helicase 4)
- MAF (MAF bZIP transcription factor)
- CXCL12 (C-X-C motif chemokine ligand 12)
- CHD1 (chromodomain helicase DNA binding protein 1)
- COL14A1 (collagen type XIV alpha 1 chain)
- PCDH15 (protocadherin related 15)
- NCAM1 (neural cell adhesion molecule 1)
- NCOA3 (nuclear receptor coactivator 3)
- EPHA6 (EPH receptor A6)
- TP63 (tumor protein p63)
- PRKDC (protein kinase, DNA-activated, catalytic subunit)
- NPR1 (natriuretic peptide receptor 1)
- TPO (thyroid peroxidase)
- CDH11 (cadherin 11)
- PGR (progesterone receptor)
- CLTCL1 (clathrin heavy chain like 1)
